Transcription factor: Foxc2 (forkhead box C2)
Species: Mus musculus
Database: TransmiR v3, ChIP-seq

Level 1: binding at a predicted promoter (68):
mmu-mir-1271, mmu-mir-107, mmu-mir-7005, mmu-mir-101c, mmu-mir-26a-1, mmu-mir-6341, mmu-mir-212, mmu-mir-6935, mmu-mir-7011, mmu-mir-7012, mmu-mir-6958, mmu-mir-12194, mmu-mir-6374, mmu-mir-3092, mmu-mir-5110, mmu-mir-8097, mmu-mir-15a, mmu-mir-1981, mmu-mir-6948, mmu-mir-7671, mmu-mir-7227, mmu-mir-8096, mmu-mir-6349, mmu-mir-718, mmu-mir-6347,
mmu-mir-5098, mmu-mir-5106, mmu-mir-8112, mmu-mir-3100, mmu-mir-5621, mmu-mir-6977, mmu-mir-7658, mmu-mir-677, mmu-mir-12201, mmu-mir-7055, mmu-mir-2861, mmu-mir-7001, mmu-mir-3960, mmu-mir-326, mmu-mir-6993, mmu-mir-12192, mmu-mir-7044, mmu-mir-1933, mmu-mir-5104b, mmu-mir-7687, mmu-mir-1945, mmu-mir-1901, mmu-mir-7088, mmu-mir-5103, mmu-mir-874,
mmu-mir-5620, mmu-mir-16-1, mmu-mir-6899, mmu-mir-6407, mmu-mir-196b, mmu-mir-3473f, mmu-mir-3102, mmu-mir-129-1, mmu-mir-6537, mmu-mir-3081, mmu-mir-3075, mmu-mir-5132, mmu-mir-10a, mmu-mir-3105, mmu-mir-26b, mmu-mir-6943, mmu-mir-1905, mmu-mir-132

Level 2: binding at a promoter supported by high-throughput data (114):
mmu-mir-3064 mmu-mir-546 mmu-mir-6916 mmu-mir-30a mmu-mir-664 mmu-mir-6967-1 mmu-mir-6986 mmu-mir-7026 mmu-mir-6541 mmu-mir-3618 mmu-mir-7243 mmu-mir-6962 mmu-mir-6999 mmu-mir-5134 mmu-mir-6988 mmu-mir-6904 mmu-mir-6997 mmu-mir-1894 mmu-mir-491 mmu-mir-1898 mmu-mir-7040 mmu-mir-146b mmu-mir-7000 mmu-mir-1839 mmu-mir-719
mmu-mir-30e mmu-mir-7675 mmu-mir-7655 mmu-mir-7019 mmu-mir-8107 mmu-mir-6968 mmu-mir-7009 mmu-mir-8098 mmu-mir-3094 mmu-mir-7024 mmu-mir-6998 mmu-mir-7661 mmu-mir-1192 mmu-mir-652 mmu-mir-98 mmu-mir-30c-2 mmu-mir-6967-2 mmu-mir-6930 mmu-mir-692-1 mmu-mir-8101 mmu-mir-7118 mmu-mir-6990 mmu-mir-1967 mmu-mir-7035 mmu-mir-7670
mmu-mir-6960 mmu-mir-5113 mmu-mir-1938 mmu-mir-1950 mmu-mir-7087 mmu-mir-6241 mmu-mir-185 mmu-mir-466q mmu-mir-207 mmu-mir-125a mmu-mir-5125 mmu-mir-30d mmu-mir-691 mmu-mir-7091 mmu-mir-5114 mmu-mir-7036b mmu-mir-210 mmu-mir-7061 mmu-mir-7237 mmu-mir-761 mmu-mir-7213 mmu-mir-704 mmu-mir-5623 mmu-mir-6979 mmu-mir-30c-1
mmu-mir-6971 mmu-mir-99b mmu-mir-3113 mmu-mir-1291 mmu-mir-744 mmu-mir-1306 mmu-mir-5618 mmu-mir-6903 mmu-mir-7081 mmu-mir-6934 mmu-mir-1942 mmu-mir-3077 mmu-mir-7659 mmu-mir-3154 mmu-mir-6920 mmu-mir-6970 mmu-let-7e mmu-mir-8103 mmu-mir-345 mmu-mir-1895 mmu-mir-33 mmu-mir-378a mmu-mir-3084-1 mmu-mir-6901 mmu-mir-6910
mmu-mir-7664 mmu-mir-1b mmu-mir-7030 mmu-mir-1960 mmu-mir-7115 mmu-let-7f-2 mmu-mir-7a-1 mmu-mir-7016 mmu-mir-3473g mmu-mir-26a-2 mmu-mir-6965 mmu-mir-6539 mmu-mir-6951 mmu-mir-199b
